Organism: Homo sapiens
Source: Rat Genome Database disease ontology annotations
Evidence codes: IAGP association of genotype and phenotype

Genes annotated directly (1):
- FASTKD1 (FASTK mitochondrial RNA regulator 1): IAGP from ClinVar

Disease: Glaucoma 1, Open Angle, B
Identifier: DOID:9003605
Synonyms: GLC1B
Parent terms: is a primary open angle glaucoma
